# developmental and epileptic encephalopathy 35

Organism: Rattus norvegicus
Source: Rat Genome Database disease ontology annotations
Evidence codes: ISO sequence orthology

A developmental and epileptic encephalopathy characterized by seizure onset in the first months of life, absence of normal development and absence of myelination of early neurological structures that has material basis in homozygous or compound heterozygous mutation in the ITPA gene on chromosome 20p13.

Genes annotated directly (1):
- Itpa (inosine triphosphatase): ISO from OMIM; ISO from ClinVar PMID:17576681

Identifier: DOID:0080458
Synonyms: DEE35; early infantile epileptic encephalopathy 35; EIEE35; ITPA-related encephalopathy
Parent terms: is a early infantile epileptic encephalopathy; is a autosomal recessive disease; is a developmental and epileptic encephalopathy
